Gene set: t24
Species: Homo sapiens
Database: Harmonizome dataset GeneRIF Biological Term Annotations
Set type: biological term
Association: gene-biological term associations from literature-supported statements describing functions of genes
Measurement: association by literature curation

Genes (30):
- ACTC1 (actin alpha cardiac muscle 1)
- AKT1 (AKT serine/threonine kinase 1)
- BIRC5 (baculoviral IAP repeat containing 5)
- CASP3 (caspase 3)
- CCNB1 (cyclin B1)
- CDH1 (cadherin 1)
- CDK1 (cyclin dependent kinase 1)
- CDK2 (cyclin dependent kinase 2)
- CDK4 (cyclin dependent kinase 4)
- CKAP4 (cytoskeleton associated protein 4)
- CXADR (CXADR cell adhesion molecule)
- FAS (Fas cell surface death receptor)
- GSK3B (glycogen synthase kinase 3 beta)
- LASP1 (LIM and SH3 protein 1)
- LRIG3 (leucine rich repeats and immunoglobulin like domains 3)
- MAPK1 (mitogen-activated protein kinase 1)
- MAPK14 (mitogen-activated protein kinase 14)
- MAPK3 (mitogen-activated protein kinase 3)
- MIR143 (microRNA 143)
- MIR18A (microRNA 18a)
- MIR195 (microRNA 195)
- MIR221 (microRNA 221)
- PLCE1 (phospholipase C epsilon 1)
- POU5F1 (POU class 5 homeobox 1)
- PTGS2 (prostaglandin-endoperoxide synthase 2)
- STAT3 (signal transducer and activator of transcription 3)
- TERT (telomerase reverse transcriptase)
- TNFSF10 (TNF superfamily member 10)
- TWIST1 (twist family bHLH transcription factor 1)
- USP2 (ubiquitin specific peptidase 2)
